Organism: Gallus gallus
Source: miEAA, miRBase Chromosomes precursor

microRNAs (1):
- gga-mir-124b

microRNA set: AADN04018142.1
